Organism: Homo sapiens
Source: Probes & Drugs

Targets (4):
- OPRD1 (opioid receptor delta 1): cellular pActivity 5.76
- OPRK1 (opioid receptor kappa 1): cellular pActivity 8.96
- OPRL1 (opioid related nociceptin receptor 1): cellular pActivity 8.24
- OPRM1 (opioid receptor mu 1): cellular pActivity 8.28

Compound: SR-14136
